Organism: Homo sapiens
Source: Harmonizome dataset Pathway Commons Protein-Protein Interactions
Set type: interacting protein
Association: protein-protein associations from low-throughput or high-throughput protein-protein interaction data
Measurement: association by data aggregation

Genes (16):
- AHCYL1 (adenosylhomocysteinase like 1)
- CUL3 (cullin 3)
- EGFR (epidermal growth factor receptor)
- IGBP1 (immunoglobulin binding protein 1)
- NUBP2 (NUBP iron-sulfur cluster assembly factor 2, cytosolic)
- PSAT1 (phosphoserine aminotransferase 1)
- SEC23A (SEC23 homolog A, COPII component)
- SEC24A (SEC24 homolog A, COPII component)
- SIN3A (SIN3 transcription regulator family member A)
- SRXN1 (sulfiredoxin 1)
- STAM (signal transducing adaptor molecule)
- SULT1A1 (sulfotransferase family 1A member 1)
- TES (testin LIM domain protein)
- UBA2 (ubiquitin like modifier activating enzyme 2)
- UBC (ubiquitin C)
- ZNRD2 (zinc ribbon domain containing 2)

Gene list: THADA
thyroid adenoma associated.  (NCBI Entrez Gene Database, 63892)
Link: http://www.ncbi.nlm.nih.gov/gene/63892
